Transcription factor: ZNF254 (zinc finger protein 254)
Species: Homo sapiens
Database: ChEA3 tissue library, muscle
Content: genes co-expressed with the factor in samples of this tissue

Co-expressed genes (300):
ZNF43, ZNF737, ZMYM2, ZNF708, ZNF141, ARID2, ARHGAP5, MPHOSPH9, ZNF678, PHIP, ZNF93, ZNF292, ZNF714, LCORL, ZNF124, KDM5A, ZNF486, CENPC, ZFYVE16, ZNF320, CTDSPL2, ZNF260, SCAF11, ZNF85, ZNF701,
NIPBL, ZNF644, ATF7IP2, ZNF626, RP11-255H23.2, ATAD2B, ZNF595, ZNF107, PTBP2, ZBTB37, ZNF28, ZDBF2, REST, KIAA1958, BAZ2B, ZNF649, CEP295, ZNF638, BPTF, ZNF195, RANBP17, RP11-33B1.1, RSF1, N4BP2, ERCC6L2,
ALMS1, ZNF614, BMPR1A, ANKRD17, ZNF624, TET2, SYDE2, ZNF8, TRIM33, USP34, CEP97, POU2F1, PHF3, MGA, ZNF430, ZNF615, CCNT2, GSTCD, ZC3H12B, HSPD1P11, ZNF544, PPP6R3, ZNF253, ZNF682, SPICE1,
MED12L, LRBA, CEP192, ZNF813, LCOR, MTX3, ZFP30, PANK3, ZNF431, MRPL42, VPS54, TMEM170A, USP37, TAOK1, FAM135A, ZNF808, IPO5P1, BIRC6, MBTD1, CPLANE1, DIP2B, ATF2, CHD9, ZNF721, DICER1,
LMBR1, SLK, HELZ, NPAT, LTN1, ARHGAP42, ZNF529, ZNF606, ATRX, CREB1, ZNF675, TMEM67, DDX6, ZC3H14, ZNF543, GDAP2, GAPVD1, IFT81, RBM12B, DENND6A, PRR14L, NF1, ZNF451, ZNF611, CSRNP3,
ATF7IP, DENND4C, ZNF134, CRLF3, ZNF681, ZNF548, ZNF234, RAPGEF2, NSD3, MAGI3, SCLT1, RLF, SF3B1, ZBTB10, SSBP2, DMXL1, ZNF382, CNOT2, PIAS1, ZNF570, BRWD1, TET1, SUDS3, GAN, DCP2,
PAPOLG, SETDB2, RO60, ARID4B, ZNF100, ZNF264, ZNF655, ZNF876P, ERBIN, PLEKHA5, MALT1, NPHP3, SENP5, PIK3C3, ZNF850, ZNF121, ZNF616, SRSF12, KRABD5, BDP1, ANKRD36B, AGO3, RAPGEF6, FGD6, PDS5B,
SENP7, TPR, TYW5, ATM, CCNT1, ZNF160, TMEM135, ZNF81, QSER1, BCLAF1, ZNF329, SCAF8, ZNF418, ZNF92, ZNF12, DMTF1, MATR3, HEATR5B, TMEM161B, EPB41L5, PPP1R12A, ZNF283, DMXL2, SMAD2, SPECC1,
ABI2, AFG2A, ZBTB35, EPB41L4A, CEP44, STRBP, GGNBP1, ANKRD36, FBXO36, ATG10, FZD3, MPDZ, ERBB4, ZDHHC21, LEMD3, ZNF483, ZNF525, ZNF791, UBXN7, PCDHB13, RNF217, TJP1, RC3H2, ZNF138, CHD6,
TRNT1, ZNF549, HACE1, SENP1, ZNF660, KANSL1L, SANBR, RSBN1L, ZNF555, ZNF44, LRP6, PJA2, WNK3, ZNF805, SETX, ZZZ3, FER, CEP57L1, PHF20L1, GUSBP2, TOP2B, CHD7, BRWD3, WDFY3, STRN,
RP5-1063M23.3, ZNF440, RGPD6, MYO9A, PZP, AQR, ZNF557, BRAF, WDR33, ZMYM4, ZNF148, SCAI, ZNF154, ZNF208, ZRANB3, PBRM1, PCDHB11, GPATCH2L, S100PBP, STOX2, PXYLP1, ZNF69, ZNF880, NSD1, ZNF608,
MAP3K1, APC, DDI2, ANKRD36C, UTRN, DISC1, SREK1, CILK1, CHML, L3MBTL4, LRIG2, ZKSCAN7, RBAK, ZNF776, KATNBL1, FRS2, MIB1, SENP6, ZBTB34, ZNF765, NCBP3, TMEM168, SHPRH, TRAPPC2, ASXL3
